Organism: Homo sapiens
Source: ChEA3 tissue library, hematopoietic
Content: genes co-expressed with the factor in samples of this tissue

Co-expressed genes (300):
ERVW-1, HELB, ABCC9, AC023347.2, RDH5, NEDD4, SPATA6L, OPHN1, RP11-632K21.3, TDRD12, RAB42P1, RPS6KA5, NTRK3, ZNF844, KCNV1, EFHC1, MYLK3, ADAM32, RP11-127H13.1, MGAT4C, RP11-241F15.3, TRIM51, EYS, OR1D4, TLR3,
TRAV8-7, TACC2, CLN5, RPL7P49, CTD-2566J3.2, TRIM51BP, PPIP5K1, ATRNL1, AC011233.2, SRD5A1, DNAH12, RP4-620E11.5, SEPTIN2P1, FGF13, SPATA1, TRIM51EP, AGXT2, RP1-81D8.6, HTR3C, NXT1P1, RBM22P5, CFAP69, OR1D5, RP1-292L20.2, RP11-447H19.4,
LLNLR-271C9.1, MTND4P29, PEAK1, ZDHHC20P2, RIPPLY2, REEP2, TNN, CTC-360J11.7, CICP5, FSIP2, AP000654.5, RP11-46I8.4, AP002962.1, CPEB1, RP11-535E8.2, ASTN2, UQCRHL, CNOT10, RASEF, ANKRD30B, KRT8P17, SHISA9, TRIM51FP, RP11-749H20.3, NAV3,
TSPAN19, PKD1L2, RP11-757H14.2, OR5AR1, TMEM45A, CD300A, SULT1B1, RP11-680E19.1, PTGR3, DNAAF11P1, PRRT2, CDY15P, VIRMA, MORC4, RHOXF1P3, KCNE4, OXSM, RP1-152L7.5, RP11-728D14.6, RP11-536P16.3, SMIM31, RP11-432L12.1, RP11-64K10.1, CICP24, TRIM73,
FAM90A14, TRAPPC3L, TNR, C12orf76, NIPA2P5, SLC4A10, ZSCAN16, SPDYE21, RP11-56H7.2, IL5RA, SZT2, FAM217A, AC010141.8, CYP3A5, ZNF480, MAGI2, MRGPRX3, ZC3H11D, WTIP, RP11-90P5.1, CCDC169, NOS1, TEX9, RP11-286N22.8, KYNU,
MARVELD3, PLA2G4C, RP11-349A22.3, TRPC6P1, TCF23, RP11-574M7.1, TEX35, ARPIN, AC113404.1, MTRFR, CDH15, DENND2C, TPRXL, C3orf85, OR2AS2P, SPTLC3, DEFB116, INTU, LRRTM4, LRCH3, GXYLT2, GTF3C3, PCDHGA8, DRAXIN, RP11-274B21.13,
RP11-455G16.1, RHOXF1P1, RP11-1E11.2, YIPF4, NANOGP1, TPTEP1, RPA2P1, TM2D1, SH2D3A, DEFB103B, OR4K8P, TSLIG3C, HMGB3P16, TERB1, KCTD1, SLC7A14, LHFPL5, KRT87P, PPIAL4G, KPNA5, MIPOL1, KLK11, RBMY2UP, AL109923.1, EMP2,
OR11A1, FCRL5, CPHL1P, CA5A, REXO1L1P, RP11-93B21.1, RP11-166O4.4, CDKL5, KNTC1, RP11-2H8.3, PRSS27, SATL1, KRTAP8-1, HLA-S, CAPS, RP11-1100L3.4, OR8L1P, RP3-477M7.5, RP3-521E19.3, CHP2, BCAS3, BMPR1A, RP11-78E6.1, NXNL2, RP11-169L17.3,
MORN3, PCDHA4, MAB21L3, CHRM5, METTL8, FOXD4L5, LRRC37A3, SLC29A4, CFAP300, SSTR2, CTRC, OR5AK3P, RPS29P25, CHST6, TBC1D8B, DELEC1, VSTM4, NXPE3, TEX44, GPRIN3, RP11-168J18.6, FBXO15, RPL17P3, ADAMTSL3, FAM231C,
USP9YP16, POLR1G, IFIT1P1, USHBP1, RBM22P2, RP11-715F10.6, ZDHHC15, ORC4, ZBTB8B, FARP1, CCDC122, WDPCP, AC004076.7, AL355480.1, ZNF37BP, PLCXD3, GLYAT, TIGD1, SLFN12L, TGFBR3, GJC1, RP11-15G8.1, TMEM40, HCAR1, VPS53,
FBXO48, RP11-252I13.1, CTRL, KIF6, ANP32AP1, EPHA6, METTL21A, ELF5, OR56A1, VSX1, FAM241A, EFCAB6, RP4-775D17.1, ELAPOR1, CDHR3, STK32A, ZNF713, RPP14, RP11-420C9.1, DIPK2B, CYP20A1, THEM4, NAT14, GNRHR2, SOX13,
CHMP5, GRIK2, BMPER, DRC3, RP11-1006G14.5, NHLH2, ZNF483, ANKRD18DP, RP11-20E23.1, SLC47A1, HOATZ, CCDC125, TSPAN10, AC005300.5, SLC5A12, SLC30A4, NLRP11, GRM7, SALL4P5, RP11-568K15.1, RP11-47I22.4, GDAP1L1, MTND2P31, SLC24A2, CFAP54

Transcription factor: ZNF780A (zinc finger protein 780A)
